Organism: Homo sapiens
Source: Harmonizome dataset NURSA Protein Complexes
Set type: protein complex
Association: protein-protein complex associations by identification of protein in complex recovered using IP-MS
Measurement: protein complex by immuno-precipitation followed by mass spectrometry

Genes (77):
ACTB, ACTL6A, ALYREF, ARID1A, ARID1B, ARID2, ATG7, BCL7C, CAPRIN1, CDC5L, CLASP1, CNOT1, CPSF2, CSTF2, DCD, DCTD, DDX21, DES, DPF2, DSP, EHMT2, EIF3CL, EWSR1, FIP1L1, G3BP1,
GTF3C3, HCFC1, HNRNPM, HNRNPU, HSPA1B, HSPA5, HSPA8, HSPA9, ILF3, KCTD3, KCTD9, LMNA, MAD1L1, MTMR12, MYCBP, NDRG1, NELFA, NONO, NPAT, NUMA1, OTUD4, PAK2, RACGAP1, RANBP2, RIF1,
RPL23AP5, RPS3, SEPTIN9, SFPQ, SHKBP1, SLTM, SMARCA2, SMARCA4, SMARCA5, SMARCB1, SMARCC1, SMARCC2, SMARCD1, SMARCD2, SMARCE1, STK3, STK4, TARDBP, TJP2, TOP2A, TRIM21, TUBB, TUBB2A, TUBB3, TUBB4B,
VIM, YBX1

Gene set: CBC2132 (ZNF295)
